Phenotype: Elevated circulating 7-dehydrocholesterol concentration
Species: Homo sapiens
Database: Human Phenotype Ontology gene annotations
Description: The concentration of 7-dehydrocholesterol in the blood circulation is above the upper limit of normal.
Identifier: HP:0010569
Synonyms: Elevated 7-dehydrocholesterol concentration; Elevated 7-dehydrocholesterol level; Elevated 7-dehydrocholesterol level in blood; Elevated levels of cholesta-5,7-dien-3beta-ol; Increased 7-dehydrocholesterol concentration; Increased 7-dehydrocholesterol level
Parent terms: is a Abnormal circulating 7-dehydrocholesterol concentration

Genes with this phenotype in their diseases (1):
- DHCR7 (7-dehydrocholesterol reductase): Smith-Lemli-Opitz syndrome (OMIM:270400, 4/4); Smith-Lemli-Opitz syndrome (ORPHA:818, very frequent)
